Organism: Homo sapiens
Source: Enrichr library ENCODE Histone Modifications 2015
Set type: genes marked by a histone modification in a cell type, from ChIP-seq
Resource: http://genome.ucsc.edu/ENCODE/downloads.html

Genes (1859):
AAK1 ABCB10 ABCC13 ABCD1 ABCE1 ABCG4 ABHD1 ABHD14A ABHD14A-ACY1 ABHD2 ABHD6 ACBD3 ACBD7 ACIN1 ACOT7 ACOX1 ACTL10 ACVR2B ACY3 ADA ADAM22 ADAMTS17 ADAMTS5 ADGRA3 ADGRF1
ADGRV1 ADHFE1 ADM2 ADORA2B ADRA1B ADRA1D AFAP1L2 AFG1L AGAP2-AS1 AGFG1 AGK AGL AGPAT1 AGPAT5 AKAP13 ALDH16A1 ALDH5A1 ALDOC ALKBH5 ALKBH7 AMER1 AMIGO1 AMMECR1L ANKRD18A ANKRD18B
ANKRD20A5P ANKRD27 ANKRD34A ANKS1A ANKS1B ANOS1 AP3B2 AP5B1 APBB1 APH1A APOLD1 APOM APP ARFIP1 ARHGAP11B ARHGAP17 ARHGAP20 ARHGAP27 ARHGAP31 ARHGEF11 ARHGEF12 ARHGEF17 ARHGEF26-AS1 ARHGEF37 ARID1A
ARL6 ARL6IP6 ARMC3 ARMC5 ARMC7 ARMCX5 ARMH1 ARRDC2 ARSG ART5 AS3MT ASH1L ASTN2 ASXL1 ASXL3 ATF4 ATG12 ATG4D ATOSA ATP10D ATP12A ATP6V1B2 ATXN10 ATXN2 ATXN2L
AUTS2 AVEN AXL B3GNT7 B4GALNT4 BACE2 BAIAP2 BAMBI BAZ1B BBS9 BCAP29 BCL2L1 BCL2L12 BCR BEAN1 BEND5 BICD1 BIRC2 BLMH BMP1 BMP2 BMPER BMPR2 BMS1 BOC
BOD1L1 BOK BOK-AS1 BPNT2 BRD3 BROX BRPF1 BTAF1 BTBD2 BTBD9 BYSL C11orf91 C12orf42 C12orf56 C17orf107 C17orf75 C1orf35 C1orf53 C1QL4 C1R C1RL-AS1 C3orf80 C4orf36 C5orf24 CA13
CA5B CABCOCO1 CACFD1 CACHD1 CACNA1C CACNB3 CACYBP CALCB CALCRL CAMK2D CAMK4 CAMSAP1 CAND2 CAP2 CAPN1 CARMIL3 CASD1 CASK CASP8 CASP9 CATSPER2P1 CATSPERQ CAV2 CBLL1 CBX3
CCDC102A CCDC102B CCDC13 CCDC134 CCDC138 CCDC142 CCDC146 CCDC157 CCDC170 CCDC171 CCDC184 CCDC186 CCDC22 CCDC28A CCDC28B CCDC59 CCDC60 CCDC61 CCDC85B CCDC90B CCNJ CCNT1 CCPG1 CCZ1B CD24
CD40 CD44 CDC14B CDC25A CDCA2 CDH26 CDK11A CDK11B CDK13 CDK2AP2 CDK5R1 CDK5R2 CDKN2B-AS1 CDYL2 CEMIP CEMIP2 CENPBD1P CENPM CENPO CENPT CEP170 CEP250 CEP41 CEP44 CEP63
CEP68 CEP97 CERCAM CERS2 CERT1 CFAP144 CFAP300 CFAP53 CFAP61 CFAP65 CFAP77 CFAP95 CFTR CGGBP1 CGREF1 CHD3 CHIC1 CHN1 CHORDC1 CHRNA5 CHST10 CHST3 CHST6 CHSY1 CHSY3
CIART CIB2 CIBAR1 CIC CIDEB CIDECP1 CILP2 CIMIP5 CIRSR CITED4 CKAP2 CKAP4 CKS2 CLCN4 CLDN11 CLDN12 CLEC2B CLHC1 CLIP3 CLPB CLPSL2 CLSTN2 CLSTN3 CMPK2 CMTM7
CNIH3 CNKSR2 CNN2 CNNM2 CNOT8 CNOT9 CNR1 CNTFR CNTN4 CNTNAP1 CNTNAP3B COCH COL12A1 COL14A1 COL24A1 COL25A1 COL5A1 COL5A3 COL6A4P1 COL7A1 COL8A1 COPA COPS8 COQ10A COQ2
COQ6 CORO1A CORO1B CORO2B COX10 COX15 COXFA4L3 CPE CPEB2 CPOX CPPED1 CPS1 CPSF3 CR1L CREBL2 CRTAP CRTC3 CRY1 CRY2 CRYBB2P1 CRYGN CRYZ CSAD CSRP1 CT62
CTBP2 CTDSP1 CTDSPL2 CTF1 CTHRC1 CTNS CTSA CWH43 CXADR CXCL1 CXCL2 CXCR4 CXXC1 CYB5D1 CYB5D2 CYP46A1 CYRIB DAGLA DALRD3 DCAF6 DCLRE1A DCPS DCXR DDX1 DDX21
DDX39B DDX3X DECR1 DEF8 DELE1 DEPDC7 DERL3 DEUP1 DGKD DHDH DHFR2 DHRS4L1 DHX30 DIAPH2 DIP2C DIPK2A DIS3L DIS3L2 DISC1 DKK1 DLG1 DLG4 DLGAP1-AS1 DLX2 DMRT2
DMRT3 DMXL1 DNA2 DNAAF19 DNAH10 DNAH11 DNAH12 DNAJC13 DNAJC28 DNAJC4 DNAJC7 DNAL1 DNMT3B DOCK1 DOCK8 DORIP1 DPF2 DPH6 DPY19L2 DPY19L2P2 DPY19L2P4 DPY19L3 DPYSL2 DR1 DRC1
DRC11 DRC2 DRC8 DSE DSG3 DSTN DTX3 DTX4 DUSP19 DYNC1I1 DYSF EBLN3P EDIL3 EED EFCAB10 EFHD1 EFNA4 EFNB2 EHHADH EIF1AX EIF3F EIF3L EIF4E1B EIF4ENIF1 EIF4G3
EIF5A ELL3 ELOVL3 ELOVL5 ELOVL6 ELP1 EML5 ENDOG ENKD1 ENO2 ENO4 ENOSF1 ENOX1 ENTPD4 ENY2 EOGT EOLA1 EOMES EP300 EPB41L4A-DT EPC2 EPHB1 EPHB4 EPM2A EPN2
EPSTI1 ERAP1 ERCC1 EREG ERLEC1 ESPL1 ETNPPL ETS1 EXOSC6 EXOSC8 FAABTP FABP5 FABP5P3 FADS2 FADS6 FAHD2B FAM111A FAM117B FAM13A FAM161B FAM171A1 FAM185A FAM219B FAM221A FAM32A
FAM76B FAM86B1 FAM86DP FAM89B FAM91A1 FAN1 FANCA FASTKD1 FASTKD2 FBLN1 FBN2 FBRSL1 FBXL13 FBXL15 FBXL16 FBXL7 FBXO11 FBXO25 FBXO44 FBXO45 FBXW11 FBXW7 FBXW8 FCSK FDX1
FDXACB1 FEM1A FES FGF14-IT1 FHAD1 FHIP1A FIBCD1 FIGN FIZ1 FJX1 FKBP8 FLJ35024 FLJ35946 FLJ44511 FLRT2 FLT3LG FMNL1 FMNL2 FMO4 FNDC4 FOXA1 FOXK1 FOXO4 FOXP1 FOXQ1
FRMD3 FRMPD4 FRRS1L FST FSTL4 FSTL5 FTL FTSJ3 FUNDC2 FUT2BP FUZ FYTTD1 FZD5 G6PD GABPB2 GAD1 GADL1 GALM GALNT12 GALNT6 GALT GAR1 GARIN5A GARS1 GATAD1
GBE1 GBGT1 GCNT2 GCSH GDAP1 GDPD5 GEM GGA1 GGH GIMAP2 GINS2 GIPR GJA3 GJB6 GKAP1 GLB1L GLIDR GLIPR1 GLIPR1L1 GLRA3 GLUD2 GLUL GLYCTK GNG5 GNG8
GNL3 GOLIM4 GORASP1 GPAT3 GPHRB GPN1 GPN3 GPR107 GPR137 GPR161 GPR162 GPR19 GPR3 GPR37 GPR83 GPX1 GPX7 GPX8 GRB14 GRID1 GRIN3B GSE1 GSEC GSN GSTM2
GSTM4 GSTO2 GSTP1 GTF2A1 GTF2I GTF3C6 GTPBP3 GTSE1-DT H2AC12 H2AC13 H2AC14 H2AC16 H2AC20 H2AC21 H2AC25 H2AC4 H2BC12 H2BC15 H2BC18 H2BC26 H2BC6 H2BP1 H3C11 H3C2 H3C3
H3C6 H3C7 H3C8 H4C1 H4C3 H4C9 H6PD HAP1 HAPLN3 HAR1B HCN3 HDAC4 HDAC7 HDHD5-AS1 HERC1 HERC5 HERPUD1 HEXD HEXIM1 HEXIM2 HIP1R HIPK1 HIPK3 HLCS HMBS
HMG20A HMGA2 HMGN4 HMSD HMX2 HNRNPA1L2 HNRNPUL2 HNRNPUL2-BSCL2 HOOK1 HOPX HS3ST2 HS3ST3A1 HS3ST3B1 HSD17B7 HSD17B7P2 HSD52 HSPA1L HSPA7 HTR1E HTRA2 HTT HTT-AS HYDIN ICAM1 ID3
IDE IDI1 IER5 IFI27L1 IFIT2 IFIT5 IFT56 IFT70B IFT74 IFTAP IGF2R IGFBP2 IGFBP4 IGFBPL1 IK IKZF2 IL6R ILDR2 IMMT INAVA ING1 ING5 INGX INKA2 INO80D
INPP4B INSYN2B INTS13 IPO13 IRAK3 IRS1 IRS2 IRX1 IRX3 ISL1 ISY1 ISY1-RAB43 ITGA10 ITGAV ITGB5 ITGB8 ITPA ITPRIPL2 JADE1 JADE2 JAG2 JAZF1-AS1 JDP2 JHY JOSD1
JTB KAT2B KAT6A KBTBD3 KCMF1 KCNAB2 KCNF1 KCNJ12 KCNMB4 KCTD16 KCTD20 KCTD8 KDM4A KDM4B KDM5D KDM7A KDM8 KHDRBS1 KHDRBS3 KIAA0040 KIAA1549 KIAA1586 KIF13B KIF1B KIF20B
KIF5A KIF6 KIF9-AS1 KIRREL2 KLF12 KLF13 KLF16 KLF2 KLHDC1 KLHL17 KLHL23 KLHL35 KMT2A KNDC1 KNL1 KNOP1 KPNA3 KPNA5 KRABD4 KRIT1 KY LACC1 LAD1 LAGE3 LAMC1
LAMTOR5 LAP3 LAPTM4A LAPTM4B LARP1B LARP6 LATS1 LBH LCORL LDHC LENG1 LENG8 LGALSL LGR4 LHFPL1 LHX9 LIN9 LINC00265 LINC00466 LINC00482 LINC00526 LINC00954 LINC01138 LINC01465 LINC02872
LINC02913 LINC03040 LIPG LLGL1 LMNB1 LNPEP LOC100128191 LOC100128252 LOC100128292 LOC100128338 LOC100129387 LOC100129480 LOC100130451 LOC100130557 LOC100130581 LOC100130950 LOC100131193 LOC100131234 LOC100131366 LOC100131434 LOC100131691 LOC100132215 LOC100132352 LOC100132526 LOC100133315
LOC100134368 LOC100134713 LOC100286793 LOC100287177 LOC100287944 LOC100288069 LOC100288748 LOC100288974 LOC100289178 LOC100289561 LOC100302401 LOC100499177 LOC100505687 LOC100505715 LOC100505854 LOC100505933 LOC100506305 LOC100506757 LOC100507127 LOC100507217 LOC100507421 LOC100507462 LOC100507466 LOC100507557 LOC100507589
LOC100630918 LOC100630923 LOC153684 LOC154761 LOC158572 LOC201651 LOC202181 LOC220906 LOC283481 LOC283683 LOC283856 LOC284276 LOC284648 LOC284798 LOC338799 LOC339529 LOC339874 LOC340037 LOC340544 LOC387723 LOC388588 LOC400027 LOC400752 LOC400891 LOC402160
LOC439994 LOC440028 LOC440434 LOC440600 LOC441009 LOC554223 LOC641298 LOC642361 LOC643037 LOC644554 LOC645513 LOC646762 LOC647323 LOC728084 LOC728392 LOC728613 LOC728739 LOC728819 LOC728855 LOC729234 LOC93622 LRAT LRBA LRFN4 LRIG2
LRIG3 LRP12 LRP3 LRRC32 LRRC42 LRRC45 LRRC61 LRRC73 LSM11 LTBP3 LUZP2 LY6E-DT LY6K LYPD6B LYRM4 MACF1 MACROH2A2 MAD2L1BP MADD MAGI2 MAIP1 MAN1A1 MAN1A2 MANSC1 MAP1S
MAP2K7 MAP3K1 MAP3K3 MAP3K6 MAP4 MAP7 MAPK6 MAPKAPK5 MAPRE3 MARCHF1 MARCHF8 MARCHF9 MARK2 MARK2P9 MAST2 MASTL MATCAP1 MATCAP2 MATR3 MB21D2 MBD3 MBD6 MBLAC1 MBNL3 MBTD1
MCFD2 MCOLN3 MDGA1 MDK MEA1 MED19 MED24 MEG3 MEIG1 MEIS1 MEIS2 MEMO1 MESP2 MESTIT1 METTL2A METTL8 MFSD6L MGAT1 MGC16703 MICAL1 MICOS13 MIOS MIR1204 MIR125B1 MIR1292
MIR1469 MIR1470 MIR17HG MIR191 MIR203A MIR203B MIR205HG MIR21 MIR212 MIR3124 MIR3189 MIR330 MIR3613 MIR3651 MIR3655 MIR3656 MIR3661 MIR3678 MIR3687 MIR3936HG MIR423 MIR4449 MIR4492 MIR4505 MIR4638
MIR4645 MIR4664 MIR4787 MIR484 MIR574 MIR638 MIR9-2 MIR933 MIRLET7I MIS18BP1 MITD1 MKS1 MLF2 MLLT1 MLPH MLST8 MMP7 MOB2 MOGS MORC2-AS1 MPC2 MPHOSPH8 MPPED2 MRI1 MROH8
MRPL11 MRPL28 MRPL36 MRPL48 MRPL53 MRPL54 MRPS12 MRPS28 MRRF MSL1 MSRB3 MT1F MTAP MTARC2 MTBP MTHFS MTMR4 MTRF1L MTUS1 MXI1 MYB MYCBP2 MYCBPAP MYD88 MYLIP
MYNN MZT2A N4BP2 N4BP2L1 NAA16 NAA38 NAGK NAGS NALF2 NAP1L1 NAP1L3 NAP1L4 NAT14 NBPF1 NBPF3 NCAPD2 NCKAP5 NCOA7 NDFIP2 NDN NDUFA11 NDUFV2 NECTIN3 NEK10 NEK8
NEMP2 NFE2L2 NFIA NFKB1 NHLRC1 NICN1 NICOL1 NIPA1 NIPAL2 NIPAL4 NIPSNAP3A NKAPL NMB NMRAL2P NOL4L NOP53 NOS1AP NOTCH2NLA NOVA1 NPAS3 NPC1 NPDC1 NPEPPS NPHP3-AS1 NPL
NPPC NPRL2 NPY1R NRG4 NRM NRP2 NRROS NSMCE4A NSUN5P1 NT5C1A NUBP1 NUCB2 NUDT15 NUP153 NUP160 NUP42 NUP62 NUS1 NUTF2 OBSL1 OCEL1 OGDHL OGFR ORAI1 OTULIN
OTX1 OXSR1 P2RY1 P2RY2 P3H3 P3H4 PACS2 PAGR1 PAIP1 PALS2 PAM PAMR1 PANK4 PANX1 PARD3B PARD6B PASK PATJ PAXBP1-AS1 PBRM1 PBX4 PBXIP1 PC PCDH10 PCDH18
PCDHA7 PCDHB1 PCDHB14 PCDHGA10 PCDHGA2 PCDHGA3 PCDHGA4 PCDHGA6 PCDHGA7 PCDHGA9 PCDHGB2 PCDHGB3 PCDHGB4 PCDHGB7 PCP4L1 PCSK4 PCSK6 PCYOX1 PDCD1LG2 PDE7A PDE8A PDE9A PDGFB PDIA3 PDK2
PDP2 PDZK1IP1 PEAK1 PEAR1 PEF1 PELI2 PES1 PEX11B PEX13 PEX7 PFDN4 PFKM PFN4 PGAM1 PGM5P2 PHKA1 PHTF1 PIAS4 PIDD1 PIERCE2 PIEZO1 PIGB PIGS PIGT PIGU
PIGV PIM3 PIP4K2B PIP5KL1 PITPNC1 PITX1 PITX3 PJVK PKIA PKIG PKN3 PLAA PLAAT5 PLCB4 PLCXD2 PLEKHA2 PLEKHA3 PLEKHG2 PLEKHH1 PLEKHH2 PLEKHO1 PLIN2 PLOD2 PLOD3 PLPP4
PLPPR1 PLPPR4 PLPPR5 PLSCR3 PLXNB1 PLXNC1 PMS2P5 PNMA8A PNMT PNRC2 POC1A POLA1 POLG POLR1G POLR2J POLR2J3 POLR2M POM121 POU2AF3 PPARGC1A PPFIA3 PPIL6 PPM1H PPP1R12A PPP1R35
PPP1R9A PPP2R5A PPP3CC PPP6C PQBP1 PREX2 PRKAR1A PRKD1 PRMT8 PROSER2 PROSER3 PRPF3 PRPF31 PRPF40B PRPS2 PRR16 PRR29 PRRG2 PRRT4 PRSS12 PRSS35 PSCA PSMA1 PSMA4 PSMB2
PSMC5 PSMD13 PSMD14 PSMD6 PTBP2 PTCH1 PTGFRN PTGR3 PTH2R PTMA PTPMT1 PTPN11 PTPN21 PTPRD PTTG1 PWWP2B PXDC1 PXMP2 PXT1 PYGO1 PYGO2 QDPR QKI QNG1 RAB12
RAB13 RAB19 RAB33A RAB3C RAB3IL1 RAB40C RABEP2 RABL2A RABL2B RAC1 RAD21-AS1 RAET1K RAI1 RALGAPA1 RALYL RAMP2 RANBP1 RANBP9 RAPGEF3 RARRES1 RASA1 RASA2 RASA4CP RASSF10 RASSF2
RAVER2 RBBP6 RBKS RBM12B RBMS2 RBMS3 RBP4 RCAN1 RDH13 RDH14 RDM1 RESF1 REV1 REXO4 RFC5 RFX7 RGN RHCG RHOC RIMS3 RITA1 RMND5A RNF103-CHMP3 RNF123 RNF138P1
RNF146 RNF19B RNF212 RNF217-AS1 RNF38 RNF5P1 RNPS1 RNU6ATAC RO60 ROR2 RORB RP9 RPH3AL RPL15 RPL23AP53 RPL23AP7 RPL23AP82 RPL27A RPRD1A RPRD1B RPS10 RPS10-NUDT3 RPS19 RPS2 RPUSD2
RRN3P3 RTKN2 RTL5 RTL8A RTL8B RUBCNL RUNDC3B RUNX1T1 RUSC1-AS1 RYBP S100A13 S1PR2 SAP30 SCAMP2 SCCPDH SCG3 SCG5 SCGN SCIN SCN1B SCN3B SCRN3 SCYL2 SCYL3 SDC1
SDHAP3 SDK1 SELENOH SEMA3C SENP1 SEPTIN3 SEPTIN7P2 SEPTIN7P9 SERF2-C15ORF63 SERPINB13 SETD7 SETD9 SEZ6L2 SFI1 SGCB SGSM3 SH2B1 SH3BGRL SH3BGRL2 SH3GLB1 SHFL SHISA4 SHISA5 SHPRH SIDT2
SIMC1 SKIDA1 SLAIN1 SLC12A5 SLC13A5 SLC15A3 SLC16A13 SLC19A3 SLC1A3 SLC22A4 SLC25A14 SLC25A15 SLC25A29 SLC25A33 SLC25A38 SLC2A4 SLC34A2 SLC35D2 SLC35E2B SLC35E4 SLC35G1 SLC36A1 SLC37A2 SLC38A1 SLC39A8
SLC41A1 SLC4A1AP SLC6A17 SLC6A20 SLC6A6 SLC71A1 SLC71A2 SLC71A3P SLC9A8 SLC9C1 SLCO4C1 SLF2 SLIRP-OT1 SLIT3 SLK SLX4IP SMAD3 SMAD6 SMC3 SMC4 SMCHD1 SMG7-AS1 SMIM10 SMIM13 SMIM19
SMIM43 SMO SMURF2 SMYD2 SNAP47 SNHG4 SNORA14B SNORA50C SNORA78 SNORA7A SNORA80B SNORA84 SNORD104 SNORD139 SNORD18A SNORD43 SNORD44 SNORD50A SNORD54 SNORD55 SNORD60 SNORD68 SNORD74 SNORD75 SNRPD3
SNTB1 SNX11 SNX25 SORCS2 SOWAHB SP1 SP3 SP5 SPAG17 SPATA32 SPATS2 SPCS1 SPEN-AS1 SPMAP1 SPMIP4 SPRED1 SPTBN1 SPTSSA SRGAP1 SRP54 SRP9 SS18L1 SSH2 SSR4 ST13
ST3GAL3 ST3GAL6 ST7 ST7L ST8SIA1 STAC STAG3L4 STARD4 STEAP2 STIM1 STK11 STK11IP STKLD1 STMND1 STON1-GTF2A1L STPG2 STRIP2 STX10 STX3 STXBP5 SUDS3 SUGT1P1 SUMO3 SUPT16H SUPT6H
SUPT7L SUSD1 SUSD4 SUZ12 SUZ12P1 SVIL SWAP70 SWSAP1 SYN1 SYNGR1 SYPL1 SYT9 TAF3 TAF4 TAF6 TAF9 TAGLN TBC1D1 TBC1D30 TBC1D9B TBCK TBX20 TBXA2R TCEA1 TDG
TEFM TEKT2 TENT4B TERF1 TET1 TEX9 TFAP2E TFDP1 TFPI2 TGFBR1 TGFBR2 TGIF1 TGOLN2 TGS1 THAP4 THAP6 THAP8 THEMIS2 THOC6 TIMM13 TIMM17B TIMM8A TIPARP-AS1 TJP2 TLCD5
TLE1 TLK2 TLL1 TLNRD1 TLR2 TLR3 TMC5 TMEFF1 TMEM108 TMEM123 TMEM131 TMEM140 TMEM145 TMEM14B TMEM150C TMEM151A TMEM164 TMEM167B TMEM185B TMEM186 TMEM196 TMEM201 TMEM221 TMEM243 TMEM248
TMEM260 TMEM263 TMEM266 TMEM35B TMEM37 TMEM45A TMEM53 TMEM62 TMEM86A TMEM8B TMEM91 TMEM98 TMSB4X TMT1A TMTC2 TNFAIP3 TNFRSF14 TNFRSF1B TNFSF13 TNK2 TNRC18 TNRC6B TOB2P1 TOPORS TOR1AIP1
TOR1B TOR3A TP53BP1 TP53INP1 TPD52 TPRN TRAF3 TRAF3IP2-AS1 TRAF5 TRAPPC4 TRIB3 TRIM28 TRIM38 TRIM7 TRPA1 TSGA10 TSHZ2 TSPYL1 TSPYL2 TSPYL3 TTC14 TTC21A TTC22 TTC23L TTC31
TTC32 TTC4 TTLL13 TTLL7 TTYH2 TUBA1C TUBA4B TUBA8 TUFT1 TVP23B TVP23C TVP23C-CDRT4 TWF2 TXLNA TXNDC12 TYK2 TYW1 TYW1B TYW5 UAP1L1 UBA7 UBAC2 UBC UBE2B UBE2E1
UBE2E2 UBE2S UBE3C UBE4A UBN2 UBR1 UBR3 UBXN2B UGT8 ULK1 UMPS UNC45A UNC5D UNC80 UNK UPF2 UPP1 UQCC1 UQCRH URGCP-MRPS24 USP25 USP34 UST VAMP4 VASP
VCAN VGLL3 VMA22 VPS37C VSIG2 VTI1B VWA1 WASH2P WASHC2EP WBP1 WBP4 WDFY3-AS2 WDR33 WDR70 WHAMM WHAMMP2 WIZ WNT10B WWC2 WWTR1-AS1 XKR4 XKR6 XKR8 YAE1 YAP1
YBEY YBX2 YIPF6 YJU2 YPEL2 YTHDF2 YWHAQ YY1AP1 ZAR1 ZBBX ZBED3 ZBTB25 ZBTB26 ZBTB37 ZBTB44 ZC3H12C ZC3H14 ZCCHC14 ZCCHC3 ZCWPW1 ZDBF2 ZDHHC14 ZDHHC21 ZDHHC4 ZFAND1
ZFAND3 ZFHX2 ZFHX4 ZFP3 ZFP64 ZFP69 ZFY ZFYVE28 ZFYVE9 ZGPAT ZIK1 ZKSCAN8 ZMAT1 ZMYM4 ZMYND12 ZNF107 ZNF140 ZNF165 ZNF177 ZNF180 ZNF2 ZNF22-AS1 ZNF286A ZNF322 ZNF335
ZNF354C ZNF365 ZNF391 ZNF395 ZNF41 ZNF414 ZNF417 ZNF428 ZNF431 ZNF432 ZNF467 ZNF473 ZNF491 ZNF493 ZNF503 ZNF510 ZNF57 ZNF570 ZNF574 ZNF579 ZNF584 ZNF586 ZNF587 ZNF595 ZNF615
ZNF620 ZNF628 ZNF629 ZNF630 ZNF641 ZNF655 ZNF658 ZNF667 ZNF697 ZNF702P ZNF711 ZNF717 ZNF718 ZNF740 ZNF763 ZNF771 ZNF773 ZNF777 ZNF784 ZNF787 ZNF84 ZNF844 ZNF853 ZNF862 ZNF875
ZNF878 ZNF883 ZNFX1 ZNHIT1 ZNRF2P1 ZNRF2P2 ZRANB3 ZSWIM4 ZXDA

Gene set: H3K4me3 bronchial epithelial cell hg19
